Burn wound healing
Homo sapiens, Harmonizome dataset WikiPathways Pathways 2024

Link: https://www.wikipathways.org/pathways/WP5055.html
Set type: pathway
Association: protein-pathway associations from curated pathways
Measurement: association by literature curation

Genes (74):
ACHE, ACTA1, AKT1, AMBP, BAX, BCL2, BRD4, CASP3, CCL2, CD3E, CDK16, CHRNA7, COL1A1, COL1A2, CXCL1, CXCL12, CXCL8, CXCR2, CXCR4, DCN, EGF, ELN, F13A1, FBN1, FGFR1,
FGFR2, FGFR3, FGFR4, FLG, FOXE1, FST, HEXD, HGF, HMGB1, ICAM1, IFNA2, IFNB1, IL15, IL1B, IL6, INHBA, KLF4, KRT222, KRT6A, LGALS1, LIN28A, MMP1, MMP2, MMP28, MMP9,
MYD88, NFKB1, NOX4, PDGFRB, PECAM1, S100A11, S100A6, S100A9, SCEL, SERPINH1, SFRP2, SLURP1, SMAD3, SNAI2, TAGLN, TGFB2, TGFB3, TIMP1, TLR4, TNC, TNF, TP53, TPT1, VEGFA
